histone H3K9 trimethyltransferase activity
Drosophila melanogaster, Gene Ontology annotations

Catalysis of the reaction: L-lysyl9-[histone H3] + 3 S-adenosyl-L-methionine = 3 H+ + N6,N6,N6-trimethyl-L-lysyl9-[histone H3] + 3 S-adenosyl-L-homocysteine. This reaction is the successive addition of three methyl groups to the unmethylated lysine residue at position 9 of histone H3, producing histone H3K9me3.

Identifier: GO:0140949
Synonyms: histone H3K9 mono/di/trimethylase activity; histone H3K9 trimethylase activity; histone lysine N-trimethyltransferase activity (H3-K9 specific)
Parent terms: is a histone H3K9 methyltransferase activity
Aspect: molecular function
Evidence codes: EXP inferred from experiment; IDA direct assay; IEA electronic annotation; IMP mutant phenotype

Genes annotated directly (4):
- trx (trithorax): enables, EXP PMID:12408863; IEA
- egg (eggless): enables, IEA
- G9a (G9a): enables, IDA PMID:16963494; IEA
- Su(var)3-9 (Suppressor of variegation 3-9): enables, IMP PMID:15574598; IEA
